microRNA set: RPS2
Species: Homo sapiens
Database: miEAA, NPInter precursor

microRNAs (3):
- hsa-mir-1301
- hsa-mir-99b
- hsa-mir-222
